Organism: Homo sapiens
Source: Enrichr library PFOCR Pathways 2023
Set type: genes read from a pathway figure of a published paper
Resource: https://pfocr.wikipathways.org/

Genes (12):
- CLOCK (clock circadian regulator)
- CRY1 (cryptochrome circadian regulator 1)
- FES (FES proto-oncogene, tyrosine kinase)
- LEPR (leptin receptor)
- MAGEF1 (MAGE family member F1)
- MAGEL2 (MAGE family member L2)
- MMS19 (MMS19 cytosolic iron-sulfur assembly component)
- RTEL1 (regulator of telomere elongation helicase 1)
- TRIM27 (tripartite motif containing 27)
- USP7 (ubiquitin specific peptidase 7)
- VPS29 (VPS29 retromer complex component)
- VPS35 (VPS35 retromer complex component)

Gene set: PMC7681028 F6
Study: PMC7681028
